Organism: Rattus norvegicus
Source: Alliance of Genome Resources disease annotations
Evidence codes: IEA electronic annotation

Associated genes (1):
- C1h19orf12 (similar to human chromosome 19 open reading frame 12): implicated via orthology, IEA based on 1600014C10Rik (Mmu), C19orf12 (Hsa), Nazo (Dme)

Disease: neurodegeneration with brain iron accumulation 4
A neurodegeneration with brain iron accumulation that has material basis in autosomal recessive inheritance of mutation in the C19orf12 gene on chromosome 19q12.
Identifier: DOID:0110738
Synonyms: MITOCHONDRIAL PROTEIN-ASSOCIATED NEURODEGENERATION; MPAN; NBIA4; NBIA due to C19orf12 mutation; neurodegeneration with brain iron accumulation due to C19orf12 mutation; neurodegeneration with brain iron accumulation type 4
Parent terms: is a autosomal recessive disease; is a neurodegeneration with brain iron accumulation
